GO term: taurine binding
Species: Sus scrofa
Database: Gene Ontology annotations
Description: Binding to taurine.
Identifier: GO:0030977
Parent terms: is a alkanesulfonate binding
Aspect: molecular function
Evidence codes: IEA electronic annotation

Genes annotated directly (1):
- GLRA1 (glycine receptor alpha 1): enables, IEA
